# chemical compound accumulation: decreased (phenethyl alcohol)

Organism: Candida albicans SC5314
Source: Candida Genome Database phenotype annotations

Genes whose perturbation gives this phenotype (2):
- ARO80 (Aro80p): null, homozygous diploid, classical genetics PMID:18836025
- RIM13 (Rim13p): null, homozygous diploid, classical genetics PMID:18836025

Parent terms: is a chemical compound accumulation: decreased
